Organism: Danio rerio
Source: Gene Ontology annotations
Aspect: biological process
Evidence codes: IGI genetic interaction; IMP mutant phenotype

Genes annotated directly (17):
- apc (APC regulator of WNT signaling pathway): acts upstream of or within, IMP PMID:25519245
- dlx5a (distal-less homeobox 5a): acts upstream of or within, IMP PMID:24278401
- elf3 (E74 like ETS transcription factor 3): acts upstream of or within, IMP PMID:36383615
- evx1 (even-skipped homeobox 1): acts upstream of or within, IMP PMID:21509898
- fras1 (Fraser extracellular matrix complex subunit 1): acts upstream of or within, IMP PMID:20419147
- frem1a (Fras1 related extracellular matrix 1a): acts upstream of or within, IMP PMID:20419147
- frem2a (FRAS1 related extracellular matrix 2a): acts upstream of or within, IMP PMID:20419147
- gja1b (gap junction protein alpha 1b): acts upstream of or within, IGI with ZFIN:ZDB-GENO-140227-3, ZFIN:ZDB-MRPHLNO-080818-1 PMID:24278401
- grip2a (glutamate receptor interacting protein 2a): acts upstream of or within, IMP PMID:20419147
- hmcn1 (hemicentin 1): acts upstream of or within, IMP PMID:20419147
- kcnh2a (potassium voltage-gated channel subfamily H member 2a): acts upstream of or within, IGI with ZFIN:ZDB-GENO-231115-8 PMID:34534441; IMP PMID:34534441
- kcnj13 (potassium inwardly rectifying channel subfamily J member 13): acts upstream of or within, IMP PMID:32546498
- lama5 (laminin subunit alpha 5): acts upstream of or within, IMP PMID:20419147
- lef1 (lymphoid enhancer binding factor 1): acts upstream of or within, IMP PMID:22975330
- plod1a (procollagen-lysine, 2-oxoglutarate 5-dioxygenase 1a): acts upstream of or within, IMP PMID:21420398
- uba2 (ubiquitin-like modifier activating enzyme 2): acts upstream of or within, IMP PMID:34040189
- vav2 (vav guanine nucleotide exchange factor 2): acts upstream of or within, IMP PMID:24173565

Further genes annotated to more specific terms (37):
megf6a, crbn, tbx5a, cul4a, sp8b, irx1a, sec23a, nipblb, fibinb, med12, nipbla, fgf16, sp4, hmcn2, sall1a, and1, dlx6a, sp9, sox9a, pi4kaa, smo, hoxc8a, cdh2, megf6b, sp3a,
sp1, tll1, fbln1, ext2, chrd, extl3, hand2, tbx4, sp3b, acvr1l, shha, gdf5

GO term: fin morphogenesis
The process in which the anatomical structures of a fin are generated and organized.
Identifier: GO:0033334
Parent terms: is a appendage morphogenesis; part of fin development
Child terms with annotated genes: pectoral fin morphogenesis (28); pelvic fin morphogenesis (1); medial fin morphogenesis (16)
